cell communication
Homo sapiens, miEAA, miRPathDB GO Biological process mature

microRNAs (103):
hsa-miR-1-3p, hsa-miR-101-3p, hsa-miR-106a-5p, hsa-miR-106b-5p, hsa-miR-107, hsa-miR-1181, hsa-miR-124-3p, hsa-miR-1246, hsa-miR-125a-5p, hsa-miR-125b-1-3p, hsa-miR-125b-5p, hsa-miR-126-3p, hsa-miR-128-3p, hsa-miR-130a-3p, hsa-miR-130b-3p, hsa-miR-132-3p, hsa-miR-133a-3p, hsa-miR-133b, hsa-miR-1343-5p, hsa-miR-135a-5p, hsa-miR-138-5p, hsa-miR-139-5p, hsa-miR-140-5p, hsa-miR-141-3p, hsa-miR-145-5p,
hsa-miR-146a-5p, hsa-miR-148a-3p, hsa-miR-148b-3p, hsa-miR-152-3p, hsa-miR-155-5p, hsa-miR-15a-5p, hsa-miR-15b-5p, hsa-miR-17-5p, hsa-miR-181a-5p, hsa-miR-182-5p, hsa-miR-185-5p, hsa-miR-194-5p, hsa-miR-195-5p, hsa-miR-199a-5p, hsa-miR-19a-3p, hsa-miR-19b-3p, hsa-miR-200a-3p, hsa-miR-200b-3p, hsa-miR-200c-3p, hsa-miR-203a-3p, hsa-miR-204-5p, hsa-miR-205-5p, hsa-miR-206, hsa-miR-21-5p, hsa-miR-212-3p,
hsa-miR-214-3p, hsa-miR-218-5p, hsa-miR-22-3p, hsa-miR-221-3p, hsa-miR-223-3p, hsa-miR-26a-5p, hsa-miR-26b-5p, hsa-miR-27a-3p, hsa-miR-27b-3p, hsa-miR-29a-3p, hsa-miR-29b-3p, hsa-miR-29c-3p, hsa-miR-30a-3p, hsa-miR-30c-5p, hsa-miR-30e-3p, hsa-miR-3150a-3p, hsa-miR-320c, hsa-miR-335-5p, hsa-miR-33a-5p, hsa-miR-34a-5p, hsa-miR-34c-5p, hsa-miR-3619-3p, hsa-miR-3659, hsa-miR-3690, hsa-miR-376c-3p,
hsa-miR-421, hsa-miR-424-5p, hsa-miR-4254, hsa-miR-429, hsa-miR-448, hsa-miR-451a, hsa-miR-4678, hsa-miR-491-5p, hsa-miR-494-3p, hsa-miR-497-5p, hsa-miR-503-5p, hsa-miR-5587-3p, hsa-miR-574-3p, hsa-miR-583, hsa-miR-625-3p, hsa-miR-663a, hsa-miR-6732-5p, hsa-miR-6763-5p, hsa-miR-6818-5p, hsa-miR-6825-5p, hsa-miR-6838-5p, hsa-miR-708-5p, hsa-miR-744-5p, hsa-miR-9-5p, hsa-miR-92a-2-5p,
hsa-miR-939-5p, hsa-miR-95-5p, hsa-miR-96-5p
